Gene set: GOBP_RESPONSE_TO_LEAD_ION
Species: Mus musculus
Database: MSigDB 2026.2.Mm, GO biological process
Description: response to lead ion
Exact source: GO:0010288

Members (23):
Alad Bace1 Becn1 Cat Cldn1 Cpox Cyp51 Dnmt3a Lct Mapt Ncam1 Plscr1 Ppp1ca Ppp2cb Ppp5c Pth Serpina1a Serpina1b Serpina1d Serpina1e Slc34a1 Star Ucp2
